GO term: MHC class II protein complex
Species: Bos taurus
Database: Gene Ontology annotations
Description: A transmembrane protein complex composed of an MHC class II alpha and MHC class II beta chain, and with or without a bound peptide or polysaccharide antigen.
Identifier: GO:0042613
Parent terms: is a MHC protein complex
Aspect: cellular component
Evidence codes: IBA biological aspect of ancestor; IEA electronic annotation

Genes annotated directly: part of, IBA (4):
- A0A3Q1LT19
- B2M (beta-2-microglobulin)
- F1MUR8
- G5E5T5

Genes annotated directly: part of, IEA; IBA (5):
- BOLA-DQB1 (MHC class II antigen)
- BOLA-DRB3 (major histocompatibility complex, class II, DRB3)
- BOLA-DRB2 (histocompatibility complex, class II, DR beta 2)
- BOLA-DQA2 (major histocompatibility complex, class II, DQ alpha 2)
- BOLA-DOA (major histocompatibility complex, class II, DO alpha)

Genes annotated directly: part of, IEA (10):
- LOC100848815 (SLA class II histocompatibility antigen, DQ haplotype D alpha chain-like)
- DSB (MHC class II antigen DS beta)
- CD74 (CD74 molecule)
- BOLA-DYB (major histocompatibility complex, class II, DY beta)
- BOLA-DQB (major histocompatibility complex, class II, DQ beta)
- BOLA-DMA (major histocompatibility complex, class II, DM alpha)
- BOLA-DOB (major histocompatibility complex, class II, DO beta)
- BOLA-DYA (major histocompatibility complex, class II, DY alpha)
- BOLA-DRA (major histocompatibility complex, class II, DR alpha)
- BOLA-DMB (major histocompatibility complex, class II, DM beta)
